Organism: Homo sapiens
Source: miEAA, GO Annotations indirect mature

microRNAs (41):
- hsa-miR-3167
- hsa-miR-5581-5p
- hsa-miR-328-3p
- hsa-miR-100-5p
- hsa-miR-4778-3p
- hsa-miR-4537
- hsa-miR-5690
- hsa-miR-7-5p
- hsa-miR-30a-5p
- hsa-miR-561-3p
- hsa-miR-4530
- hsa-miR-324-3p
- hsa-miR-519d-5p
- hsa-miR-4685-5p
- hsa-miR-1298-5p
- hsa-miR-1292-3p
- hsa-miR-6499-3p
- hsa-miR-18a-3p
- hsa-miR-4740-3p
- hsa-miR-3152-5p
- hsa-miR-338-3p
- hsa-miR-31-5p
- hsa-miR-744-5p
- hsa-miR-4327
- hsa-miR-4668-5p
- hsa-miR-1248
- hsa-miR-876-5p
- hsa-miR-4297
- hsa-miR-519e-5p
- hsa-miR-1290
- hsa-miR-6775-3p
- hsa-miR-1246
- hsa-miR-4774-3p
- hsa-miR-515-5p
- hsa-miR-5586-5p
- hsa-miR-6851-3p
- hsa-miR-6837-5p
- hsa-miR-1291
- hsa-miR-646
- hsa-miR-597-3p
- hsa-miR-129-5p

microRNA set: MHC class Ib protein complex assembly (GO:0002398)
